# Highly expressed in CD56 cell

Organism: Rattus norvegicus
Source: miEAA, Cellular miRNAome Highly expressed mature

microRNAs (11):
rno-miR-150-5p rno-miR-181a-5p rno-miR-22-3p rno-miR-142-5p rno-miR-92a-3p rno-miR-146b-5p rno-miR-191a-5p rno-let-7f-5p rno-let-7c-5p rno-miR-16-5p rno-miR-26b-5p
